RP11-318M2.2
Homo sapiens, miEAA, NPInter mature

microRNAs (5):
hsa-miR-205-5p, hsa-miR-33b-3p, hsa-miR-338-3p, hsa-miR-199b-5p, hsa-miR-33a-3p
